Organism: Saccharomyces cerevisiae S288C
Source: Gene Ontology annotations
Aspect: molecular function
Evidence codes: IBA biological aspect of ancestor; IDA direct assay; IEA electronic annotation

Genes annotated directly (1):
- RIM2 (Rim2p): enables, IDA PMID:16194150; IEA; IBA

GO term: pyrimidine nucleotide transmembrane transporter activity
Enables the transfer of a pyrimidine nucleotide, any compound consisting of a pyrimidine nucleoside esterified with (ortho)phosphate, from one side of a membrane to the other.
Identifier: GO:0015218
Parent terms: is a nucleotide transmembrane transporter activity
